# negative regulation of zinc ion transmembrane import

Organism: Mus musculus
Source: Gene Ontology annotations
Aspect: biological process
Evidence codes: IDA direct assay

Any process that stops, prevents, or reduces the frequency, rate or extent of zinc ion import.

Genes annotated directly (1):
- Slc30a1 (solute carrier family 30 (zinc transporter), member 1): involved in, IDA PMID:15451416

Identifier: GO:0071584
Parent terms: is a regulation of zinc ion transmembrane import; is a negative regulation of zinc ion transmembrane transport
Regulates: negatively regulates zinc ion import across plasma membrane
